Acromicric Dysplasia
Homo sapiens, DisGeNET, curated associations

UMLS: C0265287
Class: Congenital Abnormality

Associated genes (5):
- FBN1 (fibrillin 1): score 0.79; CTD, GENOMICS_ENGLAND, ORPHANET, UNIPROT; 3 papers
- LTBP3 (latent transforming growth factor beta binding protein 3): score 0.32; ORPHANET; 1 papers
- ADAMTSL2 (ADAMTS like 2): score 0.31; CTD; 1 papers
- SMAD2 (SMAD family member 2): score 0.30; CTD; 1 papers
- TGFB1 (transforming growth factor beta 1): score 0.30; CTD; 1 papers
